cell-substrate adhesion
Xenopus tropicalis, Gene Ontology annotations

The attachment of a cell to the underlying substrate via adhesion molecules.

Identifier: GO:0031589
Parent terms: is a cell adhesion
Child terms with annotated genes: cell-matrix adhesion (65); substrate adhesion-dependent cell spreading (14)
Aspect: biological process
Evidence codes: IBA biological aspect of ancestor

Genes annotated directly (2):
- sorbs1 (sorbin and SH3 domain containing 1): involved in, IBA
- vwf (von Willebrand factor): involved in, IBA

Further genes annotated to more specific terms (78):
fn1, itgb6, itgb4, LOC108645188, itga7, fermt1, frem1, LOC105945759, ntn4, LOC100485083, vtn, parvg, cspg4b, otoa, vwa2, itgb3, fermt3, lims1, LOC100494394, nid1, tgfb1i1, itga9, hpse, lama5, tecta,
itga11, epdr1, ilk, fras1, nid2, parvb, itgbl1, itgal, itga1, XB5969698, parva, pxn, muc4.2, sned1, itgad, msln, LOC100491937, itga6, cspg4, LOC100485319, popdc1, frem2, cd34, coro2b, LOC101731739,
itgb7, fermt2, bcl2l11, itga2b, itga5, muc4l.2, muc4, itga3, lamb1, itga10, itgae, itgb2, LOC101733470, LOC108647602, lamb4, frem3, lamb3, itga4, LOC116407803, itgb1, LOC101735096, itga2, strc, itgb5, frem1l,
LOC100498542, itgav, itga8
